Organism: Homo sapiens
Source: Harmonizome dataset COMPARTMENTS Text-mining Protein Localization Evidence Scores
Set type: cellular component
Association: protein-cellular component associations from automated text-mining of biomedical literature
Measurement: association by text-mining

Genes (39):
NDFIP1, NEU4, RNASE1, CTSS, TPCN2, NEDD4, NPC2, ATP13A2, RER1, HSPA8, PIKFYVE, CTSA, TSG101, NEU2, NEU3, ATP12A, ATP4A, NPC1, TPP1, FBN2, GAPDH, MCOLN1, NAPA, FCGRT, NCSTN,
NEDD4L, RHEB, HGS, LAMP1, PRKN, DNAH8, NOTCH1, SMPD1, LRP2, CDSN, LAMP2, M6PR, MTOR, ABCA1

Gene set: lysosomal lumen
The volume enclosed within the lysosomal membrane. (Gene Ontology, GO_0043202)
